GO term: cyclin-dependent protein serine/threonine kinase activator activity
Species: Candida parapsilosis CDC317
Database: Gene Ontology annotations
Description: Binds to and increases the activity of a cyclin-dependent protein serine/threonine kinase.
Identifier: GO:0061575
Parent terms: is a cyclin-dependent protein serine/threonine kinase regulator activity; is a protein serine/threonine kinase activator activity
Aspect: molecular function
Evidence codes: IEA electronic annotation

Genes annotated directly: enables, IEA (5):
- CKS1 (cyclin-dependent protein kinase regulatory subunit)
- CPAR2_106810 (TFIIH complex kinase subunit)
- CPAR2_107170 (uncharacterized protein)
- CLB2 (B-type cyclin)
- TFB3 (TFIIH/NER complex subunit)
